rhodopsin kinase activity
Homo sapiens, Gene Ontology annotations

Catalysis of the reaction: ATP + rhodopsin = ADP + phosphorhodopsin.

Identifier: GO:0050254
Synonyms: rhodopsin kinase (phosphorylating) activity
Parent terms: is a G protein-coupled receptor kinase activity
Aspect: molecular function
Evidence codes: IBA biological aspect of ancestor; IDA direct assay; IEA electronic annotation; TAS traceable author statement

Genes annotated directly (3):
- GRK1 (G protein-coupled receptor kinase 1): enables, IDA PMID:15946941; TAS; IEA; IBA
- GRK4 (G protein-coupled receptor kinase 4): enables, TAS
- GRK7 (G protein-coupled receptor kinase 7): enables, IDA PMID:15946941; TAS; IEA; IBA
